Organism: Homo sapiens
Source: miEAA, GO Annotations indirect mature

microRNAs (205):
hsa-miR-302a-3p, hsa-miR-6516-5p, hsa-miR-340-5p, hsa-miR-4501, hsa-miR-29b-3p, hsa-miR-1321, hsa-miR-133b, hsa-miR-378d, hsa-miR-877-3p, hsa-let-7d-5p, hsa-miR-320c, hsa-miR-3121-3p, hsa-miR-125a-5p, hsa-miR-4793-5p, hsa-miR-146a-3p, hsa-miR-378h, hsa-let-7b-5p, hsa-miR-17-5p, hsa-miR-125b-5p, hsa-miR-6756-5p, hsa-miR-4276, hsa-miR-7845-5p, hsa-miR-7-2-3p, hsa-miR-4526, hsa-miR-338-3p,
hsa-miR-455-3p, hsa-miR-496, hsa-miR-206, hsa-let-7g-5p, hsa-miR-567, hsa-miR-4753-5p, hsa-miR-19a-3p, hsa-miR-199a-3p, hsa-miR-1827, hsa-miR-487b-3p, hsa-miR-5003-5p, hsa-miR-378e, hsa-miR-509-5p, hsa-miR-657, hsa-miR-484, hsa-miR-297, hsa-miR-19b-3p, hsa-miR-4441, hsa-miR-766-5p, hsa-miR-92b-5p, hsa-miR-30a-5p, hsa-miR-124-3p, hsa-miR-137-3p, hsa-miR-6754-5p, hsa-miR-6719-3p,
hsa-miR-21-5p, hsa-miR-10b-5p, hsa-miR-4653-5p, hsa-miR-192-5p, hsa-miR-301a-5p, hsa-miR-155-5p, hsa-miR-410-3p, hsa-miR-378a-3p, hsa-miR-27a-5p, hsa-miR-654-3p, hsa-miR-3921, hsa-miR-4528, hsa-miR-7-1-3p, hsa-miR-4302, hsa-miR-3609, hsa-miR-302b-3p, hsa-miR-6086, hsa-miR-100-5p, hsa-miR-6766-5p, hsa-miR-211-3p, hsa-miR-4458, hsa-miR-6511a-5p, hsa-miR-301b-5p, hsa-let-7c-5p, hsa-miR-33a-5p,
hsa-miR-3149, hsa-miR-138-5p, hsa-miR-8084, hsa-miR-1252-3p, hsa-miR-1910-3p, hsa-miR-4742-3p, hsa-miR-4517, hsa-miR-379-3p, hsa-miR-6733-3p, hsa-miR-29a-3p, hsa-miR-4504, hsa-miR-377-5p, hsa-miR-3191-5p, hsa-miR-422a, hsa-miR-6503-3p, hsa-miR-1296-5p, hsa-miR-6866-3p, hsa-miR-4299, hsa-miR-637, hsa-miR-451a, hsa-miR-4757-3p, hsa-miR-105-5p, hsa-let-7f-5p, hsa-miR-6777-5p, hsa-miR-198,
hsa-miR-4257, hsa-miR-489-3p, hsa-miR-202-3p, hsa-miR-409-3p, hsa-miR-4537, hsa-miR-151b, hsa-miR-548c-3p, hsa-miR-2467-3p, hsa-miR-625-3p, hsa-miR-612, hsa-miR-196b-5p, hsa-miR-6824-3p, hsa-miR-3163, hsa-miR-34a-5p, hsa-miR-20a-5p, hsa-miR-4756-5p, hsa-miR-708-5p, hsa-miR-125a-3p, hsa-miR-132-3p, hsa-miR-423-3p, hsa-miR-365b-3p, hsa-miR-491-5p, hsa-miR-4655-5p, hsa-miR-542-3p, hsa-miR-143-3p,
hsa-miR-26b-5p, hsa-miR-92a-2-5p, hsa-miR-6873-3p, hsa-miR-650, hsa-miR-3529-3p, hsa-miR-185-3p, hsa-miR-4495, hsa-miR-27b-3p, hsa-miR-1205, hsa-miR-1-3p, hsa-miR-6825-5p, hsa-miR-126-3p, hsa-miR-3660, hsa-miR-675-3p, hsa-miR-145-5p, hsa-miR-6857-5p, hsa-miR-378f, hsa-miR-3678-5p, hsa-miR-193b-3p, hsa-miR-2861, hsa-let-7e-5p, hsa-miR-495-3p, hsa-miR-509-3-5p, hsa-let-7i-5p, hsa-miR-4418,
hsa-miR-149-5p, hsa-miR-22-3p, hsa-miR-3665, hsa-miR-29c-3p, hsa-miR-6764-3p, hsa-miR-4637, hsa-miR-190a-3p, hsa-miR-6499-3p, hsa-miR-326, hsa-miR-382-3p, hsa-miR-365a-3p, hsa-miR-380-3p, hsa-miR-149-3p, hsa-miR-6889-5p, hsa-miR-7110-3p, hsa-miR-5680, hsa-miR-3913-3p, hsa-miR-192-3p, hsa-miR-3065-5p, hsa-miR-99a-5p, hsa-miR-4689, hsa-miR-494-3p, hsa-miR-6817-3p, hsa-miR-30a-3p, hsa-let-7a-5p,
hsa-miR-6730-3p, hsa-miR-4739, hsa-miR-6768-3p, hsa-miR-135a-5p, hsa-miR-203a-3p, hsa-miR-188-5p, hsa-miR-182-5p, hsa-miR-4500, hsa-miR-184, hsa-miR-302c-3p, hsa-miR-98-5p, hsa-miR-92a-3p, hsa-miR-744-5p, hsa-miR-148a-5p, hsa-miR-185-5p, hsa-miR-151a-5p, hsa-miR-3612, hsa-miR-4450, hsa-miR-378c, hsa-miR-378b, hsa-miR-378i, hsa-miR-302d-3p, hsa-miR-374b-5p, hsa-miR-7-5p, hsa-miR-648,
hsa-miR-411-3p, hsa-miR-518c-5p, hsa-miR-4270, hsa-miR-330-5p, hsa-miR-4638-3p

microRNA set: negative regulation of long-chain fatty acid import across plasma membrane (GO:0010748)
